bridge
Homo sapiens, Harmonizome dataset GeneRIF Biological Term Annotations

Set type: biological term
Association: gene-biological term associations from literature-supported statements describing functions of genes
Measurement: association by literature curation

Genes (132):
ABCB1, ABCG2, ACHE, ACVR1, ADD1, ADRB2, AKR1B1, AKR1C2, AMFR, ANXA2, APP, ARNT, ATP1A2, AURKA, BAK1, BCAP31, BCL2L1, BECN1, C1QBP, C4B, CA2, CASP1, CASP2, CBX2, CCL5,
CCR1, CD28, CD40, CD59, CDYL, CFI, CFTR, CHRNB1, CHRNB2, CIAO3, CLASP2, CLK1, COG4, COL9A1, CREB1, CREBBP, CSK, DDR1, DDX46, DEFA1, DEFA5, EGFR, EIF2AK2, ELN, EP300,
ERBB2, FADD, FANCE, FANCM, FAS, FN1, GABRA1, GABRB2, GDF5, GNAS, HRG, HSPA5, HVCN1, IAPP, IFNG, IFNGR1, IKBKG, ILK, IMPDH2, INSIG1, ITPR1, JAK2, JTB, JUN, KCNA2,
KCNQ2, KIFC3, LACRT, LEP, MAPK1, MAPRE1, MASP1, MECP2, MMS19, MUC1, NGB, NHEJ1, NONO, NOS2, NRP1, PIGK, PIGT, PINK1, PITX2, PNLIP, POU2F1, PRKDC, PRNP, PROS1, PSEN1,
PSEN2, PSG1, PYM1, RAD51, RAG2, RB1, RECQL4, RHO, ROMO1, S100A10, S100A3, SCN4B, SEC22B, SIVA1, SLC15A1, SLC36A1, SLC3A2, SLC5A1, SNTN, SP1, SRSF1, STXBP1, STXBP3, TEX14, TFAP2A,
TGFBI, TNF, TP53, TTR, VEGFA, XRCC4, ZFYVE26
